abnormal T-helper 1 physiology
Mus musculus, Mouse Genome Informatics, Mammalian Phenotype annotations of single-gene genotypes

abnormal function of the type of T-helper cell whose cytokine production favors cellular immune responses and delayed type hypersensitivity

Identifier: MP:0005465
Synonyms: abnormal helper T cell type 1 function; abnormal helper T lymphocyte type 1 function; abnormal helper T-cell type 1 function; abnormal helper T-lymphocyte type 1 function; abnormal T helper 1 function; abnormal TH1 cell function
Parent terms: is a abnormal CD4-positive, alpha-beta T cell physiology

Genes whose perturbation gives this phenotype (49):
- Ahnak (AHNAK nucleoprotein): Ahnak<tm1Vtm>/Ahnak<tm1Vtm> PMID:18191595
- Mpz (myelin protein zero): Mpz<tm1Msch>/Mpz<+> PMID:12616486
- Cebpb (CCAAT/enhancer binding protein beta): Cebpb<tm1Vpo>/Cebpb<tm1Vpo> PMID:7744000; Cebpb<tm1Aki>/Cebpb<tm1Aki> PMID:17911624
- Nos2 (nitric oxide synthase 2, inducible): Nos2<tm1Liew>/Nos2<tm1Liew> PMID:7539113
- Flt3l (FMS-like tyrosine kinase 3 ligand): Flt3l<tm1Imx>/Flt3l<tm1Imx> PMID:22615130
- Il12b (interleukin 12b): Il12b<tm1Jm>/Il12b<tm1Jm> PMID:9529155
- Cd247 (CD247 antigen): Cd247<tm1Lov>/Cd247<tm1Lov> PMID:9529325
- Cd74 (CD74 antigen (invariant polypeptide of major histocompatibility complex, class II antigen-associated)): Cd74<tm1Liz>/Cd74<tm1Liz> PMID:11937578
- Cxcr2 (C-X-C motif chemokine receptor 2): Cxcr2<tm1Mwm>/Cxcr2<tm1Mwm> PMID:11801688
- Gadd45g (growth arrest and DNA-damage-inducible 45 gamma): Gadd45g<tm1Flv>/Gadd45g<tm1Flv> PMID:11371360
- Zbtb46 (zinc finger and BTB domain containing 46): Zbtb46<tm1(HBEGF)Mnz>/Zbtb46<+> PMID:22615130
- Rag2 (recombination activating gene 2): Rag2<tm1Fwa>/Rag2<tm1Fwa> PMID:17081782
- Gadd45b (growth arrest and DNA-damage-inducible 45 beta): Gadd45b<tm1Flv>/Gadd45b<tm1Flv> PMID:14691480; Gadd45b<tm1Flv>/Gadd45b<tm1Flv> PMID:16287712
- Cd28 (CD28 antigen): Cd28<tm1Mak>/Cd28<tm1Mak> PMID:8808683
- Stat4 (signal transducer and activator of transcription 4): Stat4<tm1Gru>/Stat4<tm1Gru> PMID:8700209
- Btn2a2 (butyrophilin, subfamily 2, member A2): Btn2a2<tm1.2Wrth>/Btn2a2<tm1.2Wrth> PMID:26809444
- Il18 (interleukin 18): Il18<tm1Aki>/Il18<tm1Aki> PMID:9529155
- Il27ra (interleukin 27 receptor, alpha): Il27ra<tm1Fjs>/Il27ra<tm1Fjs> PMID:15585875; Il27ra<tm1Mak>/Il27ra<tm1Mak> PMID:11672539
- Ciita (class II transactivator): Ciita<tm1Jpyt>/Ciita<tm1Jpyt> PMID:11937578
- Nod2 (nucleotide-binding oligomerization domain containing 2): Nod2<tm1Flv>/Nod2<tm1Flv> PMID:19139201
- Mapk14 (mitogen-activated protein kinase 14): Mapk14<tm1Jda>/Mapk14<tm1Jda> PMID:19011223
- Gkn2 (gastrokine 2): Gkn2<tm1.1(KOMP)Vlcg>/Gkn2<tm1.1(KOMP)Vlcg> PMID:26974160
- Ptx3 (pentraxin related gene): Ptx3<tm1Mant>/Ptx3<tm1Mant> PMID:12432394
- Rcan1 (regulator of calcineurin 1): Rcan1<tm1Fmc>/Rcan1<tm1Fmc> PMID:12925851
- Il18r1 (interleukin 18 receptor 1): Il18r1<tm1Aki>/Il18r1<tm1Aki> PMID:10227969
- Cd44 (CD44 antigen): Cd44<tm1Ugu>/Cd44<tm1Ugu> PMID:10859330; Cd44<tm1.1Ugu>/Cd44<tm1.1Ugu> PMID:10859330
- Il6 (interleukin 6): Il6<tm1Poli>/Il6<tm1Poli> PMID:8666893
- Tyk2 (tyrosine kinase 2): Tyk2<E775K>/Tyk2<E775K> PMID:11313413
- Il21r (interleukin 21 receptor): Il21r<tm1Kopf>/Il21r<tm1Kopf> PMID:17077330
- Trim27 (tripartite motif-containing 27): Trim27<Gt(345D11)Cmhd>/Trim27<Gt(345D11)Cmhd> PMID:22128329
- Ripk2 (receptor (TNFRSF)-interacting serine-threonine kinase 2): Ripk2<tm1Flv>/Ripk2<tm1Flv> PMID:11894098
- Pou2af1 (POU domain, class 2, associating factor 1): Pou2af1<tm1Pjln>/Pou2af1<tm1Pjln> PMID:17568779
- Tnfrsf21 (tumor necrosis factor receptor superfamily, member 21): Tnfrsf21<tm1Ddy>/Tnfrsf21<tm1Ddy> PMID:11485735
- Cd276 (CD276 antigen): Cd276<tm1Mak>/Cd276<tm1Mak> PMID:12925852; Cd276<tm1Lpc>/Cd276<tm1Lpc> PMID:26065426
- Tlr9 (toll-like receptor 9): Tlr9<tm1Aki>/Tlr9<tm1Aki> PMID:11130078
- Map3k4 (mitogen-activated protein kinase kinase kinase 4): Map3k4<tm1Flv>/Map3k4<tm1Flv> PMID:15044949
- Aire (autoimmune regulator): Aire<tm1Ptsn>/Aire<tm1Ptsn> PMID:21182094
- Usp15 (ubiquitin specific peptidase 15): Usp15<L749R>/Usp15<L749R> PMID:27721430
- Mog (myelin oligodendrocyte glycoprotein): Mog<tm1Reid>/Mog<tm1Reid> PMID:14624757
- Il20rb (interleukin 20 receptor beta): Il20rb<tm1Uwe>/Il20rb<tm1Uwe> PMID:19124723
- Irf5 (interferon regulatory factor 5): Irf5<tm1Ttg>/Irf5<tm1Ttg> PMID:15665823
- Pdlim2 (PDZ and LIM domain 2): Pdlim2<tm1Gru>/Pdlim2<tm1Gru> PMID:15963787
- Nme2 (NME/NM23 nucleoside diphosphate kinase 2): Nme2<Gt(69C10)Cmhd>/Nme2<Gt(69C10)Cmhd> PMID:20884616
- Crtam (cytotoxic and regulatory T cell molecule): Crtam<tm1Achn>/Crtam<tm1Achn> PMID:18329370
- Rgs16 (regulator of G-protein signaling 16): Rgs16<tm1.1Drue>/Rgs16<tm1.1Drue> PMID:22593615
- Nfatc2 (nuclear factor of activated T cells, cytoplasmic, calcineurin dependent 2): Nfatc2<tm1Srf>/Nfatc2<tm1Srf> PMID:14573689
- Samsn1 (SAM domain, SH3 domain and nuclear localization signals, 1): Samsn1<tm1Xyw>/Samsn1<tm1Xyw> PMID:19923443
- Npy1r (neuropeptide Y receptor Y1): Npy1r<tm1.1Wpg>/Npy1r<tm1.1Wpg> PMID:16330815
- H2-DMa (histocompatibility 2, class II, locus DMa): H2-DMa<tm1Luc>/H2-DMa<tm1Luc> PMID:11937578
